Pathway: Gluconeogenesis
Species: Homo sapiens
Database: SMPDB, Enrichment Map gene sets
Identifier: SMP0087318

Genes (18):
- GALM (galactose mutarotase)
- PCK1 (phosphoenolpyruvate carboxykinase 1)
- MDH2 (malate dehydrogenase 2)
- SLC25A11 (solute carrier family 25 member 11)
- ALDOA (aldolase, fructose-bisphosphate A)
- GPI (glucose-6-phosphate isomerase)
- MPC1 (mitochondrial pyruvate carrier 1)
- ENO1 (enolase 1)
- G6PC1 (glucose-6-phosphatase catalytic subunit 1)
- HK2 (hexokinase 2)
- TPI1 (triosephosphate isomerase 1)
- PGM1 (phosphoglucomutase 1)
- PGAM1 (phosphoglycerate mutase 1)
- FBP1 (fructose-bisphosphatase 1)
- PANK4 (pantothenate kinase 4 (inactive))
- GAPDH (glyceraldehyde-3-phosphate dehydrogenase)
- SLC2A2 (solute carrier family 2 member 2)
- PGAM2 (phosphoglycerate mutase 2)
